Social disinhibition
Homo sapiens, DisGeNET, all sources

UMLS: C0424296
Class: Mental or Behavioral Dysfunction

Score 0.1 to 0.3 (24):
TARDBP, APP, FMR1, FTL, FUS, GRN, MAPT, PSEN1, PSEN2, SORL1, SPAST, TYROBP, VCP, SQSTM1, ABCA7, TOMM40, VPS13A, CHMP2B, TBK1, TREM2, TMEM106B, HGSNAT, C9orf72, CHCHD10

Score below 0.1, mostly text-mined (32):
PVALB, SST, LRRK2, ALB, ALDH2, AR, BDNF, CCN2, ELK3, ETFA, GALNS, NR3C1, GRM2, HCRT, HTR2A, LRP1, MUC1, OPRM1, OXA1L, PDYN, PRKCG, PRL, REN, ROBO1, ROBO2,
SLC6A4, TGFB1, VIP, HTR3B, EBPL, CD200R1, STIN2-VNTR
